# Sitaxentan

Organism: Homo sapiens
Source: DSigDB
Evidence: PubChem bioassay activity

Targets (1):
- PPARG (peroxisome proliferator activated receptor gamma)
